Organism: Homo sapiens
Source: Gene Ontology annotations
Aspect: molecular function
Evidence codes: EXP inferred from experiment; IBA biological aspect of ancestor; IDA direct assay; IEA electronic annotation; ISS sequence or structural similarity; TAS traceable author statement

Genes annotated directly (1):
- FECH: enables, IDA PMID:15123683; TAS PMID:2260980; IDA PMID:27599036; EXP PMID:8276824; 4 more

GO term: protoporphyrin ferrochelatase activity
Catalysis of the reaction: heme B (protoheme) + H+ = Fe(2+) + protoporphyrin IX.
Identifier: GO:0004325
Synonyms: ferro-protoporphyrin chelatase activity; protoheme ferro-lyase (protoporphyrin-forming); protoheme ferro-lyase activity; protoheme ferrolyase activity
Parent terms: is a lyase activity
